Gene list: Bilateral Breast Cancer
Species: Homo sapiens
Database: Harmonizome dataset DisGeNET Gene-Disease Associations
Description: A breast carcinoma that is characterized by an individual having breast cancer in both breasts, either simultaneously or at different times. (Human Disease Ontology, DOID_6741)
Link: https://www.disgenet.org/browser/0/1/0/C0281267
Set type: disease
Association: gene-disease associations curated from genetic association studies
Measurement: genetic association by data aggregation from genome-wide association and other genetic association studies

Genes (29):
ABO, APC, AR, ATM, BARD1, BRCA1, BRCA2, C11orf65, CHEK2, CRLS1, CYP19A1, DRD2, ERBB2, ESR1, GALNT12, GEN1, LRP2, MCF2L, NBN, NLRP2, PALB2, PTEN, RAD51, RAD51C, RPS6KA3,
SDHB, SLX4, TP53, TSC2
